microRNA set: SERPINA7
Species: Homo sapiens
Database: miEAA, NPInter mature

microRNAs (19):
hsa-miR-1226-3p, hsa-miR-1228-3p, hsa-miR-126-3p, hsa-miR-138-2-3p, hsa-miR-183-3p, hsa-miR-1911-3p, hsa-miR-21-3p, hsa-miR-2116-3p, hsa-miR-221-3p, hsa-miR-3155a, hsa-miR-329-3p, hsa-miR-362-3p, hsa-miR-377-3p, hsa-miR-4317, hsa-miR-449b-3p, hsa-miR-484, hsa-miR-603, hsa-miR-656-3p, hsa-miR-660-5p
